Gene-disease associations from all sources, text mining included, DisGeNET
Organism: Homo sapiens
Each line gives the genes, then the name.

MYC, SHH, TP53, FSTL5 -> Medulloblastoma, Non-WNT/Non-SHH
PTCH1, TP53 -> Medulloblastoma, SHH-Activated
APC, ALK -> Medulloblastoma, WNT-Activated
FBN1, SKI -> Megacalycosis
RAD21 -> Megaduodenum
ACTG2 -> Megaduodenum and-or Megacystis
COL2A1, COL11A2 -> Megaepiphyseal dwarfism
MRTFA, RBM15 -> Megakaryoblastic acute myeloid leukemia with t(1;22)(p13;q13)
RFWD3 -> Megakaryocyte dysplasia
RPS14 -> Megakaryocyte nucleus hypolobulation
FGF2 -> Megakaryocytic Neoplasm
HOXA11, MPL, GNA14 -> Megakaryocytopenia
PIK3R2 -> Megalencephaly, polymicrogyria, postaxial polydactyly, hydrocephalus syndrome
DHFR -> Megaloblastic Anemia due to Dihydrofolate Reductase Deficiency
IGF1 -> Megaloblastic anemia due to folate deficiency
CUBN, AMN, CBLIF -> Megaloblastic anemia due to inborn errors of metabolism
CBLIF, MTHFD1, CUBN -> Megaloblastic anemia, secondary
CBLIF, SF3B1, TET2 -> Megaloblastic erythroid hyperplasia
FAN1 -> Megalocytic interstitial nephritis
GNAQ, RARS2, STAT1 -> Meibomian Cyst
CLDN19 -> Meier Blumberg Imahorn syndrome
TOR1A, THAP1 -> Meige Syndrome
MUC16, RAD51B, HMGA2 -> Meigs Syndrome
GC, CCL2 -> Melalgia
MYO5A, RAB27A -> Melanin pigment aggregation in hair shafts
BAP1, CDKN2A, PRKCA, LOC110806263 -> Melanocytic neoplasm
POMC, TYR -> Melanoderma (disorder)
CDKN2A -> Melanoma astrocytoma syndrome
RCVRN, TTN, IMMT, IMMTP1, TRPM3 -> Melanoma-Associated Retinopathy
NRAS -> Melanomatosis
KIF11, STK11 -> Melanonychia
KITLG -> Melanosis, Universal
SMUG1 -> Melanotic malignant nerve sheath tumor
PRKAR1A, GNA11, GNAQ -> Melanotic neurilemmoma
DNM1L, UNC93B1 -> Melkersson-Rosenthal Syndrome
LEMD3, MAP2K1, COL3A1, TGFBI -> Melorheostosis
LEMD3 -> Melorheostosis with Osteopoikilosis
PLG -> Membranous conjunctivitis
GATA4, WDFY3 -> Membranous ventricular septum defect
COL2A1 -> Membranous vitreous appearance
